GOBP_AMELOBLAST_DIFFERENTIATION
Mus musculus, MSigDB 2026.2.Mm, GO biological process

ameloblast differentiation

Exact source: GO:0036305

Members (7):
- Ascl5 (achaete-scute family bHLH transcription factor 5)
- Dspp (dentin sialophosphoprotein)
- Enam (enamelin)
- Ntf5 (neurotrophin 5)
- Pkp1 (plakophilin 1)
- Tjp1 (tight junction protein 1)
- Wdr72 (WD repeat domain 72)
